# SMAD6 (SMAD family member 6)

Organism: Homo sapiens
Source: RegNetwork

Targets (21):
- BMPR1B (bone morphogenetic protein receptor type 1B)
- CDK6 (cyclin dependent kinase 6)
- HOXC8 (homeobox C8)
- IFNG (interferon gamma)
- MAP3K7 (mitogen-activated protein kinase kinase kinase 7)
- RNF111 (ring finger protein 111)
- RUNX2 (RUNX family transcription factor 2)
- SMAD1 (SMAD family member 1)
- SMAD2 (SMAD family member 2)
- SMAD3 (SMAD family member 3)
- SMAD5 (SMAD family member 5)
- SMAD7 (SMAD family member 7)
- SMAD9 (SMAD family member 9)
- SMURF1 (SMAD specific E3 ubiquitin protein ligase 1)
- SMURF2 (SMAD specific E3 ubiquitin protein ligase 2)
- STAMBP (STAM binding protein)
- STRAP (serine/threonine kinase receptor associated protein)
- TAB1 (TGF-beta activated kinase 1 (MAP3K7) binding protein 1)
- TGFBR1 (transforming growth factor beta receptor 1)
- TNF (tumor necrosis factor)
- TOB1 (transducer of ERBB2, 1)
